Organism: Sus scrofa
Source: Gene Ontology annotations
Aspect: biological process
Evidence codes: IEA electronic annotation; ISS sequence or structural similarity

Genes annotated directly (2):
- NPPC (natriuretic peptide C): involved in, IEA
- TSHR (thyroid stimulating hormone receptor): involved in, IEA; ISS

GO term: cellular response to glycoprotein
Any process that results in a change in state or activity of a cell (in terms of movement, secretion, enzyme production, gene expression, etc.) as a result of a glycoprotein stimulus.
Identifier: GO:1904588
Synonyms: cellular response to glycoproteins
Parent terms: is a cellular response to oxygen-containing compound; is a response to glycoprotein
